# putrescine biosynthetic process

Organism: Sus scrofa
Source: Gene Ontology annotations
Aspect: biological process
Evidence codes: IBA biological aspect of ancestor; IEA electronic annotation

The chemical reactions and pathways resulting in the formation of putrescine, 1,4-diaminobutane; putrescine can be synthesized from arginine or ornithine and is the metabolic precursor of spermidine and spermine.

Genes annotated directly (3):
- AZIN2 (antizyme inhibitor 2): involved in, IBA
- LOC100520618 (ornithine decarboxylase): involved in, IBA
- PAOX (polyamine oxidase): involved in, IEA

Identifier: GO:0009446
Synonyms: putrescine anabolism; putrescine biosynthesis; putrescine formation; putrescine synthesis
Parent terms: is a polyamine biosynthetic process; is a putrescine metabolic process
